Organism: Rattus norvegicus
Source: Gene Ontology annotations
Aspect: biological process
Evidence codes: ISO sequence orthology

Genes annotated directly (1):
- Tead4 (TEA domain transcription factor 4): acts upstream of or within, ISO

GO term: trophectodermal cell fate commitment
The cell fate commitment of precursor cells that will become trophectoderm cells.
Identifier: GO:0001830
Synonyms: trophectoderm cell fate commitment
Parent terms: is a cell fate commitment; part of trophectodermal cell differentiation
